Organism: Homo sapiens
Source: ChEA3 tissue library, other lower GI
Content: genes co-expressed with the factor in samples of this tissue

Co-expressed genes (300):
GUK1 TST SIGIRR LYPLA2 TOM1 EDF1 AURKAIP1 MPST ADCK5 CLTB CYSTM1 CIB1 PRDX5 ARPC1B COX4I1 SPATA2L COX6A1 PLEKHJ1 MTCO2P12 NAPRT COX5B DDT EIF1 GPR108 CISD3
CRIP1 CHMP2A GPX4 COA3 MCRS1 RHOC FAM50A TMEM219 H2AJ RPS19BP1 WDR13 CDK2AP2 COPE SPSB3 ECHS1 TSPO INPP5K ATP6V0B POLD4 YJU2B AKR1A1 CPTP SSU72 GPX1 NR1H2
DEDD2 GALE KRT19 FAM32A GSDMD VAMP8 ZNF513 STAP2 CCDC88B COX7A2 DDX56 SIRT7 FASTK GFUS MTG1 ZNF524 VPS28 CORO1B MSRB1 CSTB UQCR10 ZNHIT1 TP53I3 HINT1 PCYT2
SERTAD1 ALKBH7 TALDO1 SURF1 RASSF7 UBL5 FKBP2 SELENOO SSNA1 MIEN1 MIF CDK11B PMVK ARSA FBXL15 GSTP1 DDRGK1 AUP1 PSMB8 CLPP MVB12A NAPA HEXD SMDT1 YIPF2
ARHGDIA CLDN3 EXD3 SH3BGRL3 JPT1 C19orf25 GCAT MPND PPP1CA HMGCL IFI27 HDHD3 IER2 BLOC1S1 LSM4 TXNDC17 UQCR11 FAU DNAJB1 PEBP1 SELENOW NDUFS7 HMOX2 ZNF787 DNAJC17
RNPEPL1 UQCRQ ZDHHC12 POR LAMTOR2 DYNC2I2 PSMB10 CYC1 COX8A SPHK2 COX14 ADRM1 TMEM134 COX5A DYNLRB1 TMEM208 ISG20 ASPSCR1 S100A16 AGPAT2 RBCK1 WBP2 NDUFA13 TNIP2 ABHD14B
CIAO3 PRKRIP1 COX6B1 SCAND1 NDUFA2 CRIP2 COMMD5 NOP10 ATP5MK TPI1 OTUB1 UNC93B1 MRPS7 SART1 ID1 COQ4 ATP5IF1 TRADD TBL3 MRPL34 INF2 PQBP1 PSMA7 SSR4 HDDC3
SCO2 DDA1 ZFYVE19 CCDC12 POLR2J PEX16 OST4 C19orf33 COX7C CHMP1A RCE1 TXN2 S100A11 ELOB GNG5 MRPL14 NDUFA11 NOSIP LGALS3 MRPL41 MRPL23 ARF5 ATP5ME RNF181 CCDC107
GADD45B PSME1 SURF2 ROMO1 GMPPA PMM1 CAPG GPS1 NDUFB10 NDUFB7 ATP5F1E NMT1 CIAO2B MYL5 MVD NDUFS5 LSR NDUFB8 NDUFA3 CFL1 NOXA1 MGST3 SHARPIN FLAD1 H2AC19
RPL36AL ACOT8 POLRMT EIF4E2 PLAAT4 ATP5MF BCAP31 ID3 MRPL38 TEX264 MRPL27 DPY30 INTS11 MRPL52 NMRAL1 FBXW5 MRPL28 NDUFC1 STXBP2 NUDT22 ATP5PD PET100 NELFE SELENOS NSUN5
POLR2L LMAN2 ZFPL1 TECR RIPK3 UCKL1 DDX39A COX17 BLVRB TCF25 RELA UBA52 SERF2 DOHH RHOT2 R3HDM4 MTCO3P22 UQCRC1 TMEM258 FIS1 PCBD1 C11orf98 NDUFB4 BRMS1 RP4-613B23.5
PRR14 NDUFS8 NDUFA6 NDUFB9 TAGLN2 PUF60 MICOS13 RALY CDC37 STX4 METTL26 ZFAND2B KRTCAP2 NDUFA1 ATP5PF PPP1R16A SNU13 RAB40C NDUFB2 ATP5MG PRKD2 XAB2 ATP5MJ TRABD TMUB1

Transcription factor: IRF7 (interferon regulatory factor 7)
